Pathway: Alvimopan Action Pathway
Species: Rattus norvegicus
Database: SMPDB, Enrichment Map gene sets
Identifier: SMP0000685
Note: members projected from human orthologs

Genes (27):
Fxyd2, Grin1, Chrnb2, Scn10a, Oprm1, Cacna2d2, Cacna1a, Cacnb1, Slc6a3, Atp1a1, Pcsk2, Htr1a, Atp1b1, Atp1b2, Kcnd2, Atp1b3, Chrna4, Grin2a, Atp1a3, Pomc, Adra1a, Atp1a2, Atp1a4, Scn1b, Drd1,
Slc6a2, Slc6a4
